# GOBP_LEUKOCYTE_MEDIATED_CYTOTOXICITY

Organism: Mus musculus
Source: MSigDB 2026.2.Mm, GO biological process

leukocyte mediated cytotoxicity

Members (169):
Ager, Ap1g1, Arg1, Arl8b, Arrb2, Azgp1, B2m, Bid, Cadm1, Ccl2, Cd160, Cd1d1, Cd2, Cd226, Ceacam1, Cebpg, Clec12b, Clec2d, Coro1a, Crk, Crtam, Ctsc, Ctsg, Ctsh, Cx3cr1,
Cxcl1, Cxcl5, Cyrib, Dao, Dnase1, Dnase1l3, Ebag9, Elane, Emp2, F2, F2rl1, Fadd, Fcgr1, Fcgr2b, Fcgr3, Fcgr4, Gfer, Gfus, Gimap3, Gimap5, Grb2, Gzmb, Gzmc, Gzmm, H2-D1,
H2-K1, H2-M1, H2-M10.1, H2-M11, H2-M2, H2-M3, H2-M9, H2-Q10, H2-Q6, H2-Q7, H2-T23, H2-T24, H2-T3, H60b, H60c, Havcr2, Hcst, Hprt1, Hspa8, Igf2, Ighe, Ighg1, Il12a, Il12b, Il18,
Il18rap, Il21, Il23a, Il7r, Inpp5d, Itgam, Kctd9, Kif5b, Klrb1, Klrb1a, Klrb1b, Klrb1c, Klrb1f, Klrc1, Klrc2, Klrc3, Klrd1, Klre1, Klri1, Klri2, Klrk1, Lag3, Lamp1, Lep, Lgals9,
Lyst, Mpo, Mr1, Muc4, Myd88, Ncf1, Nckap1l, Nectin2, Nectin4, Nfkbiz, Nkg7, Nlrp6, P2rx7, Pcyox1l, Pik3c3, Pik3cb, Pik3r1, Pik3r6, Plekhm2, Pnp, Pomc, Ppp3cb, Prdx1, Prf1, Ptpn6,
Ptprc, Pvr, Rab27a, Raet1d, Raet1e, Rasgrp1, Ripk3, Rnf19b, Scnn1b, Sell, Serpinb9, Serpinb9b, Serpinb9c, Serpinb9d, Serpinb9e, Serpinb9f, Serpinb9g, Serpinb9h, Sh2d1a, Sh2d1b1, Sh2d1b2, Slamf6, Slc22a13, Snap23, Spi1,
Stap1, Stat5a, Stat5b, Stx11, Stx7, Stxbp2, Tap1, Tap2, Tgfb1, Tigit, Trem1, Trem3, Tusc2, Tyrobp, Ulbp1, Unc13d, Vamp8, Vav1, Xcl1

Exact source: GO:0001909
